Relations of Homo sapiens SNORD7 in curated interaction databases, through Pathway Commons

SNORD7 interacts with SHMT2 (BioGRID) [PMID 22658674].